# PHF16

Organism: Homo sapiens
Source: miEAA, NPInter mature

microRNAs (3):
hsa-miR-92a-1-5p hsa-miR-362-3p hsa-miR-500b-5p
